RANKL/RANK Signaling Pathway(Homo sapiens)
Homo sapiens, Harmonizome dataset WikiPathways Pathways 2014

Link: http://www.wikipathways.org/instance/WP2018_r79959
Set type: pathway

Genes (54):
- ACP5 (acid phosphatase 5, tartrate resistant)
- AKT1 (AKT serine/threonine kinase 1)
- AKT2 (AKT serine/threonine kinase 2)
- CALCR (calcitonin receptor)
- CBL (Cbl proto-oncogene)
- CDC42 (cell division cycle 42)
- CHUK (component of inhibitor of nuclear factor kappa B kinase complex)
- CTSK (cathepsin K)
- FHL2 (four and a half LIM domains 2)
- FOS (Fos proto-oncogene, AP-1 transcription factor subunit)
- GAB2 (GRB2 associated binding protein 2)
- ICAM1 (intercellular adhesion molecule 1)
- IKBKB (inhibitor of nuclear factor kappa B kinase subunit beta)
- IKBKG (inhibitor of nuclear factor kappa B kinase regulatory subunit gamma)
- JUN (Jun proto-oncogene, AP-1 transcription factor subunit)
- LYN (LYN proto-oncogene, Src family tyrosine kinase)
- MAP2K1 (mitogen-activated protein kinase kinase 1)
- MAP2K6 (mitogen-activated protein kinase kinase 6)
- MAP2K7 (mitogen-activated protein kinase kinase 7)
- MAP3K7 (mitogen-activated protein kinase kinase kinase 7)
- MAPK1 (mitogen-activated protein kinase 1)
- MAPK14 (mitogen-activated protein kinase 14)
- MAPK3 (mitogen-activated protein kinase 3)
- MAPK8 (mitogen-activated protein kinase 8)
- MAPK9 (mitogen-activated protein kinase 9)
- MITF (melanocyte inducing transcription factor)
- MTOR (mechanistic target of rapamycin kinase)
- NFATC1 (nuclear factor of activated T cells 1)
- NFKB1 (nuclear factor kappa B subunit 1)
- NFKB2 (nuclear factor kappa B subunit 2)
- NFKBIA (NFKB inhibitor alpha)
- PAPSS2 (3'-phosphoadenosine 5'-phosphosulfate synthase 2)
- PIK3R1 (phosphoinositide-3-kinase regulatory subunit 1)
- PIK3R2 (phosphoinositide-3-kinase regulatory subunit 2)
- PLCG1 (phospholipase C gamma 1)
- PTK2 (protein tyrosine kinase 2)
- RAC1 (Rac family small GTPase 1)
- RELA (RELA proto-oncogene, NF-kB subunit)
- RELB (RELB proto-oncogene, NF-kB subunit)
- SPI1 (Spi-1 proto-oncogene)
- SQSTM1 (sequestosome 1)
- SRC (SRC proto-oncogene, non-receptor tyrosine kinase)
- SYK (spleen associated tyrosine kinase)
- TAB1 (TGF-beta activated kinase 1 (MAP3K7) binding protein 1)
- TAB2 (TGF-beta activated kinase 1 (MAP3K7) binding protein 2)
- TNFRSF11A (TNF receptor superfamily member 11a)
- TNFRSF11B (TNF receptor superfamily member 11b)
- TNFSF11 (TNF superfamily member 11)
- TRAF1 (TNF receptor associated factor 1)
- TRAF2 (TNF receptor associated factor 2)
- TRAF3 (TNF receptor associated factor 3)
- TRAF5 (TNF receptor associated factor 5)
- TRAF6 (TNF receptor associated factor 6)
- VCAM1 (vascular cell adhesion molecule 1)
